GO term: cell morphogenesis
Species: Pseudomonas aeruginosa PAO1
Database: Gene Ontology annotations
Description: The developmental process in which the size or shape of a cell is generated and organized.
Identifier: GO:0000902
Synonyms: cellular morphogenesis
Parent terms: is a anatomical structure morphogenesis
Aspect: biological process
Evidence codes: IEA electronic annotation

Genes annotated directly (3):
- glmU (bifunctional glucosamine-1-phosphate acetyltransferase/N-acetylglucosamine-1-phosphate uridyltransferase): involved in, IEA
- minC (septum formation inhibitor): involved in, IEA
- mreB (rod shape-determining protein MreB): involved in, IEA
